# serotonin secretion by platelet (GO:0002554)

Organism: Rattus norvegicus
Source: miEAA, GO Annotations indirect mature

microRNAs (1):
rno-miR-542-3p
